microRNA set: GO0043025 neuronal cell body
Species: Rattus norvegicus
Database: miEAA, miRWalk GO mature

microRNAs (16):
- rno-miR-146a-5p
- rno-miR-133a-3p
- rno-miR-1-3p
- rno-miR-26a-5p
- rno-miR-128-3p
- rno-miR-214-3p
- rno-miR-150-5p
- rno-let-7d-5p
- rno-miR-34a-5p
- rno-miR-21-5p
- rno-miR-494-3p
- rno-miR-342-3p
- rno-miR-328a-3p
- rno-miR-181a-5p
- rno-miR-290
- rno-miR-223-3p
